Geomys pinetis: curated Gene Ontology annotations
Source: UniProt-GOA
Evidence codes: ISS sequence or structural similarity

mitochondrial inner membrane (cellular component, GO:0005743)
- MT-CYB (Cytochrome b): located in, ISS
